Organism: Homo sapiens
Source: Harmonizome dataset GO Biological Process Annotations
Set type: biological process
Association: gene-biological process associations from curated gene annotations
Measurement: association by literature curation

Genes (1):
CDK5

Gene list: cerebellar cortex formation
The process that gives rise to the cerebellar cortex. This process pertains to the initial formation of a structure from unspecified parts. The cerebellar cortex is a thin mantle of gray matter that covers the surface of each cerebral hemisphere. It has a characteristic morphology with convolutions (gyri) and crevices (sulci) that have specific functions. Six layers of nerve cells and the nerve pathways that connect them comprise the cerebellar cortex. Together, these regions are responsible for the processes of conscious thought, perception, emotion and memory as well as advanced motor function. (Gene Ontology, GO_0021697)
Link: http://amigo.geneontology.org/amigo/term/GO:0021697
